# MIA3

Organism: Homo sapiens
Source: miEAA, NPInter mature

microRNAs (61):
hsa-miR-363-3p, hsa-miR-1261, hsa-miR-129-2-3p, hsa-miR-19b-1-5p, hsa-miR-500a-3p, hsa-miR-149-3p, hsa-miR-23a-3p, hsa-miR-4284, hsa-miR-450b-3p, hsa-miR-92b-3p, hsa-miR-92a-1-5p, hsa-miR-137-3p, hsa-miR-30d-3p, hsa-miR-4275, hsa-miR-367-3p, hsa-miR-221-3p, hsa-miR-15b-3p, hsa-miR-21-3p, hsa-miR-181c-3p, hsa-miR-222-3p, hsa-miR-1290, hsa-miR-557, hsa-miR-513c-5p, hsa-miR-588, hsa-miR-3182,
hsa-miR-548t-5p, hsa-miR-590-3p, hsa-miR-25-3p, hsa-miR-23b-3p, hsa-miR-296-3p, hsa-miR-532-3p, hsa-miR-507, hsa-miR-516a-3p, hsa-miR-3146, hsa-miR-181d-5p, hsa-miR-26a-1-3p, hsa-miR-19b-2-5p, hsa-miR-32-3p, hsa-miR-501-3p, hsa-miR-4257, hsa-miR-552-3p, hsa-miR-525-3p, hsa-miR-106a-3p, hsa-miR-130a-3p, hsa-miR-624-3p, hsa-miR-101-3p, hsa-miR-543, hsa-miR-493-5p, hsa-miR-561-3p, hsa-miR-19a-3p,
hsa-miR-187-3p, hsa-miR-181a-3p, hsa-miR-935, hsa-miR-630, hsa-miR-3134, hsa-miR-382-3p, hsa-miR-1251-5p, hsa-miR-26a-2-3p, hsa-miR-181b-5p, hsa-miR-551b-3p, hsa-miR-619-3p
